Organism: Mus musculus
Source: Gene Ontology annotations
Aspect: biological process
Evidence codes: IEA electronic annotation; ISO sequence orthology; ISS sequence or structural similarity

Genes annotated directly (1):
- Tbrg4 (transforming growth factor beta regulated gene 4): involved in, ISS; IEA; ISO

Further genes annotated to more specific terms (2):
Angel2, Angel1

GO term: mitochondrial mRNA processing
Steps involved in processing precursor RNAs arising from transcription of operons in the mitochondrial genome into mature mRNAs.
Identifier: GO:0090615
Parent terms: is a mitochondrial RNA metabolic process; is a mitochondrial RNA processing; is a mRNA processing
Child terms with annotated genes: mitochondrial mRNA 3'-end processing (2)
